Organism: Homo sapiens
Source: MSigDB 2026.2.Hs, GO biological process

Members (49):
- ACAA2 (acetyl-CoA acyltransferase 2)
- ALKBH7 (alkB homolog 7, RNA demethylase)
- ARHGAP11B (Rho GTPase activating protein 11B)
- ATF2 (activating transcription factor 2)
- BAD (BCL2 associated agonist of cell death)
- BAK1 (BCL2 antagonist/killer 1)
- BCL2 (BCL2 apoptosis regulator)
- BCL2L1 (BCL2 like 1)
- BLOC1S2 (biogenesis of lysosomal organelles complex 1 subunit 2)
- BNIP3 (BCL2 interacting protein 3)
- BNIP3L (BCL2 interacting protein 3 like)
- BOK (BCL2 family apoptosis regulator BOK)
- CAMK2A (calcium/calmodulin dependent protein kinase II alpha)
- CASP6 (caspase 6)
- FZD9 (frizzled class receptor 9)
- GSK3A (glycogen synthase kinase 3 alpha)
- GSK3B (glycogen synthase kinase 3 beta)
- HIP1R (huntingtin interacting protein 1 related)
- HSPA1A (heat shock protein family A (Hsp70) member 1A)
- LRRK2 (leucine rich repeat kinase 2)
- MIR17 (microRNA 17)
- MIR29A (microRNA 29a)
- MIR29B1 (microRNA 29b-1)
- MIR29C (microRNA 29c)
- MPV17L (MPV17 mitochondrial inner membrane protein like)
- MUL1 (mitochondrial E3 ubiquitin protein ligase 1)
- NAIF1 (nuclear apoptosis inducing factor 1)
- NOL3 (nucleolar protein 3)
- PMAIP1 (phorbol-12-myristate-13-acetate-induced protein 1)
- PPIF (peptidylprolyl isomerase F)
- PPM1K (protein phosphatase, Mg2+/Mn2+ dependent 1K)
- RHOT1 (ras homolog family member T1)
- RHOT2 (ras homolog family member T2)
- RTL10 (retrotransposon Gag like 10)
- SIVA1 (SIVA1 apoptosis inducing factor)
- SLC25A31 (solute carrier family 25 member 31)
- SLC25A4 (solute carrier family 25 member 4)
- SLC25A5 (solute carrier family 25 member 5)
- SLC25A6 (solute carrier family 25 member 6)
- SLC35F6 (solute carrier family 35 member F6)
- SLC9A1 (solute carrier family 9 member A1)
- SPG7 (SPG7 matrix AAA peptidase subunit, paraplegin)
- STAT3 (signal transducer and activator of transcription 3)
- STPG1 (sperm tail PG-rich repeat containing 1)
- THEM4 (thioesterase superfamily member 4)
- TMEM102 (transmembrane protein 102)
- TMEM14A (transmembrane protein 14A)
- VDAC2 (voltage dependent anion channel 2)
- ZNF205 (zinc finger protein 205)

Gene list: GOBP_REGULATION_OF_MITOCHONDRIAL_MEMBRANE_PERMEABILITY
regulation of mitochondrial membrane permeability
Exact source: GO:0046902
